RNA splicing
Saccharomyces cerevisiae S288C, Gene Ontology annotations

The process of removing sections of the primary RNA transcript to remove sequences not present in the mature form of the RNA and joining the remaining sections to form the mature form of the RNA.

Identifier: GO:0008380
Parent terms: is a RNA processing
Child terms with annotated genes: RNA splicing, via transesterification reactions (133); RNA splicing, via endonucleolytic cleavage and ligation (11); snoRNA splicing (4)
Aspect: biological process
Evidence codes: IBA biological aspect of ancestor; IDA direct assay; IEA electronic annotation; IMP mutant phenotype

Genes annotated directly (6):
- AI4 (intron-encoded DNA endonuclease aI4): involved in, IDA PMID:7588637
- BI2 (cytochrome b mRNA maturase bI2): involved in, IDA PMID:8670880
- CCM1 (Ccm1p): involved in, IMP PMID:19562342
- CMG1 (Cmg1p): involved in, IBA
- UBP8 (ubiquitin-specific protease UBP8): involved in, IMP PMID:23209445
- YSH1 (cleavage polyadenylation factor subunit YSH1): involved in, IMP PMID:18971324

Genes annotated directly: involved in, IEA (4):
- PRP18 (mRNA splicing protein PRP18)
- PRP31 (U4/U6-U5 snRNP complex subunit PRP31)
- SLU7 (mRNA splicing protein SLU7)
- SMD2 (mRNA splicing protein SMD2)

Further genes annotated to more specific terms (139):
- CWC21 (U2-type spliceosomal complex subunit CWC21)
- DIB1 (U4/U6-U5 snRNP complex subunit DIB1)
- LSR1 (ncRNA)
- LSM2 (Sm-like protein LSM2)
- ISY1 (Isy1p)
- SEN2 (tRNA splicing endonuclease subunit SEN2)
- TRL1 (tRNA ligase)
- DED1 (DEAD-box ATP-dependent RNA helicase DED1)
- BI3 (cytochrome b mRNA maturase bI3)
- LSM3 (U4/U6-U5 snRNP complex subunit LSM3)
- SNR19 (ncRNA)
- CLP1 (cleavage polyadenylation factor subunit CLP1)
- PRP9 (SF3a splicing factor complex subunit PRP9)
- PRP39 (Prp39p)
- HUB1 (ubiquitin-like protein HUB1)
- DRN1 (Drn1p)
- PET54 (Pet54p)
- SEN54 (tRNA splicing endonuclease subunit SEN54)
- LIN1 (U5 snRNP complex subunit LIN1)
- SMD3 (mRNA splicing protein SMD3)
- MNE1 (Mne1p)
- URN1 (Urn1p)
- SME1 (mRNA splicing protein SME1)
- STO1 (Sto1p)
- BUD13 (Bud13p)
- SPT5 (transcription elongation factor SPT5)
- BRR1 (Brr1p)
- SMX3 (mRNA splicing protein SMX3)
- SNR7-L (ncRNA)
- CWC25 (U2-type spliceosomal complex subunit CWC25)
- PDL32 (putative ADP-ribose 1''-phosphate phosphatase)
- MRS1 (Mrs1p)
- CBC2 (nuclear cap-binding protein subunit CBC2)
- HSH49 (U2 snRNP complex subunit HSH49)
- SNU66 (U4/U6-U5 snRNP complex subunit SNU66)
- BI4 (intron-encoded RNA maturase bI4)
- NAB2 (mRNA-binding protein NAB2)
- SNU23 (U4/U6-U5 snRNP complex subunit SNU23)
- NTC20 (Ntc20p)
- PRP5 (DEAD-box RNA helicase PRP5)
- BUD31 (U2 snRNP complex subunit BUD31)
- RIM4 (Rim4p)
- YHC1 (Yhc1p)
- PRP46 (mRNA splicing protein PRP46)
- CUS2 (U2 snRNP complex subunit CUS2)
- YJR084W (uncharacterized protein)
- TPT1 (tRNA 2'-phosphotransferase)
- RAT1 (ssRNA exonuclease RAT1)
- SPP381 (U4/U6-U5 snRNP complex subunit SPP381)
- SEN34 (tRNA splicing endonuclease subunit SEN34)
- PRP40 (snoRNA-splicing protein PRP40)
- EXO84 (exocyst subunit EXO84)
- CUS1 (U2 snRNP complex subunit CUS1)
- PRP22 (DEAH-box ATP-dependent RNA helicase PRP22)
- SUV3 (ATP-dependent RNA helicase SUV3)
- SNR6 (ncRNA)
- SPP2 (spliceosome ATPase-activating subunit SPP2)
- LSM7 (Sm-like protein LSM7)
- HSH155 (U2 snRNP complex subunit HSH155)
- SNR14 (ncRNA)
- CLF1 (Clf1p)
- CDC40 (Cdc40p)
- CWC24 (U2-type spliceosomal complex subunit CWC24)
- PRP6 (U4/U6-U5 snRNP complex subunit PRP6)
- SUB2 (ATP-dependent RNA helicase SUB2)
- SNT309 (Snt309p)
- LOT5 (Lot5p)
- LEA1 (U2 snRNP complex subunit LEA1)
- CEF1 (Cef1p)
- SMX2 (mRNA splicing protein SMX2)
- BRR2 (ATP-dependent RNA helicase BRR2)
- PRP24 (U6 snRNP complex subunit PRP24)
- RDS3 (U2 snRNP complex subunit RDS3)
- PML1 (Pml1p)
- SWT21 (Swt21p)
- CWC27 (putative peptidylprolyl isomerase CWC27)
- FAL1 (ATP-dependent RNA helicase FAL1)
- DBP2 (DEAD-box ATP-dependent RNA helicase DBP2)
- SNU71 (Snu71p)
- SNU56 (Snu56p)
- IST3 (U2 snRNP complex subunit IST3)
- THP3 (Thp3p)
- PRP2 (DEAH-box RNA-dependent ATPase PRP2)
- LSM8 (U4/U6-U5 snRNP complex subunit LSM8)
- LSM4 (U6 snRNA complex subunit LSM4)
- SQS1 (Sqs1p)
- PRP38 (U4/U6-U5 snRNP complex subunit PRP38)
- CWC22 (U2-type spliceosomal complex subunit CWC22)
- DBR1 (RNA lariat debranching enzyme)
- SMB1 (mRNA splicing protein SMB1)
- SYF2 (Syf2p)
- PRP4 (U4/U6-U5 snRNP complex subunit PRP4)
- PRP16 (DEAH-box RNA helicase PRP16)
- LSM6 (U4/U6-U5 snRNP complex subunit LSM6)
- MAK31 (Mak31p)
- MSS18 (Mss18p)
- MUD2 (Mud2p)
- PTC1 (type 2C protein phosphatase PTC1)
- PRP3 (U4/U6-U5 snRNP complex subunit PRP3)
- YSF3 (U2 snRNP complex subunit YSF3)
- MSS116 (ATP-dependent RNA helicase)
- LSM5 (RNA-binding protein LSM5)
- NTR2 (Ntr2p)
- PRP28 (mRNA splicing protein PRP28)
- PRP42 (mRNA splicing protein PRP42)
- YJU2 (mRNA splicing protein YJU2)
- CWC15 (U2-type spliceosomal complex subunit CWC15)
- SYF1 (mRNA splicing protein SYF1)
- MSL5 (mRNA splicing protein MSL5)
- SNU13 (RNA binding protein SNU13)
- MRN1 (Mrn1p)
- SNR7-S (ncRNA)
- SNP1 (U1 snRNP complex subunit SNP1)
- ECM2 (Pre-mRNA-splicing factor ECM2)
- SPP382 (mRNA splicing protein SPP382)
- PRP19 (E3 ubiquitin-protein ligase PRP19)
- SEN15 (Sen15p)
- SAD1 (mRNA splicing protein SAD1)
- SNU114 (U5 snRNP GTPase SNU114)
- SMD1 (mRNA splicing protein SMD1)
- MUD1 (Mud1p)
- NAM8 (Nam8p)
- USA1 (Usa1p)
- PRP45 (mRNA splicing protein PRP45)
- NAM2 (leucine--tRNA ligase NAM2)
- POA1 (ADP-ribose 1''-phosphate phosphatase)
- PRP8 (U4/U6-U5 snRNP complex subunit PRP8)
- PRP43 (DEAH-box ATP-dependent RNA helicase PRP43)
- CWC23 (U2-type spliceosomal complex subunit CWC23)
- PRP21 (Prp21p)
- NPL3 (mRNA-binding protein NPL3)
- SKY1 (serine/threonine protein kinase SKY1)
- RSE1 (U2 snRNP complex subunit RSE1)
- AAR2 (U5 snRNP complex subunit AAR2)
- LUC7 (Luc7p)
- CWC2 (active spliceosome conformation promoter CWC2)
- MSL1 (U2 snRNP complex subunit MSL1)
- PRP11 (spliceosome assembly protein PRP11)
- CBP2 (Cbp2p)
